GO term: cellular response to lipoteichoic acid
Species: Canis lupus familiaris
Database: Gene Ontology annotations
Description: Any process that results in a change in state or activity of a cell (in terms of movement, secretion, enzyme production, gene expression, etc.) as a result of a lipoteichoic acid stimulus; lipoteichoic acid is a major component of the cell wall of gram-positive bacteria and typically consists of a chain of glycerol-phosphate repeating units linked to a glycolipid anchor.
Identifier: GO:0071223
Synonyms: cellular response to LTA
Parent terms: is a response to lipoteichoic acid; is a cellular response to molecule of bacterial origin; is a cellular response to oxygen-containing compound
Aspect: biological process
Evidence codes: IEA electronic annotation

Genes annotated directly (1):
- RELA (RELA proto-oncogene, NF-kB subunit): involved in, IEA
